Organism: Mus musculus (genes given as human orthologs)
Source: Harmonizome dataset Allen Brain Atlas Adult Mouse Brain Tissue Gene Expression Profiles
Set type: tissue
Association: gene-tissue associations by differential expression of gene across tissues
Measurement: gene expression by in situ hybridization

High expression (314):
ZNF43, PPME1, PPP1R21, ATP6V0C, LIN7B, NOL4, GCFC2, CYFIP2, VMO1, NT5C, TMEM45A, MRPL38, ACVR1B, SUSD5, DMAC1, GRK6, TRAK2, FHOD3, CDH10, KIAA1549L, PGK1, SLC39A10, NRN1, OIP5, NLGN1,
ANTXRL, PSMD8, ARPP19, OPCML, NAPA, UQCC4, TMEM14A, LDLRAD4, INTS15, TMEM63C, PIP4K2A, PCNX2, CACNG3, ADGRL1, HCFC2, EPHB6, H1-3, FBXL2, GINS1, GAPDH, GNL1, DPY19L1, MAP3K10, CHMP7, DKKL1,
GIPC1, MRPL48, ATP1A1, EPOP, VAPA, CREG2, MDH1, HSPBP1, TIMM13, SEL1L, LY6E, UXS1, TUBGCP6, SRPX, TECPR2, ATXN7L3, CTNNA2, STAP1, EVI5, TMEM42, NCBP2, KCNH7, ZNF143, TNPO2, ABCD2,
ZDHHC24, SNUPN, MELK, CHN1, MYO18A, RNF8, GFRA2, TTLL11, CBX6, ATG4C, IL1RAPL2, PRADC1, TM4SF5, VMP1, MAN1C1, NEU1, WDR48, TRIM32, SORL1, RAD52, PRKAR1B, TNFRSF11A, ADAM15, LACTB2, USP12,
PCLO, C15orf40, CETN1, KCNV1, HKDC1, CGGBP1, CFAP90, KIFBP, ADCY2, PDAP1, RPAP3, QTMAN, SCUBE1, BSN, TNNC1, FRRS1L, SLC30A8, CYRIB, SMIM7, ARNT2, PPP2R2C, SHISA5, UBQLN4, FGFR1OP2, CDK2AP2,
PAK5, SLC30A10, MARCHF6, KRT77, MLF2, PPP3R1, DNAJC14, ADNP, CDC26, SPTAN1, KRT34, ITPA, FAM131B, DOC2A, AGBL4, CTU1, BORCS6, SMTNL1, LTK, SH3BGRL3, CATSPERZ, MLLT3, RAB39B, AMDHD1, TMEM121,
ZRANB3, BRK1, DPP3, TRUB2, TPR, WSB2, ABCB6, MAST3, FAT3, MIB1, HACE1, MTERF2, STARD8, ST6GAL2, MYL4, ECD, EID2, BRSK2, BCAS2, LINGO1, SELENOW, MYBPHL, SNX13, PGAM5, ARHGAP32,
HTATIP2, ZNF260, TSPAN5, KIAA0319, ELP5, UBE2E1, LMTK2, PEX26, RPL7L1, CAP2, C11orf68, MED13L, IL11RA, GNB1, TMED9, CASP16P, KLHL20, SHISA4, RTN4RL2, CNGA1, EVC, DUSP3, LPCAT4, KLHDC1, AP3M2,
EID1, UBN1, ARL16, PCDHA6, CDK1, NIPA2, ANGEL1, DHX16, FRZB, CCDC185, DUSP14, CAPZB, ABHD14A, RANBP9, IMP4, POP5, GK5, ACAP3, VPS8, PPP3CA, SV2B, HECW2, PHF24, AP4S1, USP34,
KIF21B, KCNB1, PRICKLE1, KLF10, DACT2, RNF216, ZDHHC16, RIMBP2, CASK, CELSR2, GOLM2, TJP1, IRF2, RAB7A, SGTB, OXSM, PRDM15, CADM2, RPS6KA3, AFAP1L1, PPP1R37, ARPC3, TYROBP, KCNB2, P3H2,
VPS45, SMAP1, OSBPL2, TTC13, RAPGEF1, KBTBD12, ARFGEF3, ASAP2, FAM234B, SIDT1, SYTL2, MRAS, KCNQ5, OR56A3, RAB33A, TEX28, PDZRN3, TPPP, G2E3, SPPL2C, RGS13, CASC3, UBE2E2, PPFIA3, TRPV2,
EGLN1, ATP6V0D1, CAMK2A, PREX1, GNRHR, WWC1, CARNMT1, ZDHHC2, ADGRF1, UNC13A, PPID, SATB2, ROBO2, UBTD2, SEC11A, PCNP, ZNF771, BABAM2, BOD1, TMEM151A, WNT10A, IRF2BPL, ZDHHC8, KATNAL1, C2orf69,
UBE2B, RB1, FHIP2B, CDH12, RAPH1, RPS19BP1, DMGDH, ZNF287, CSNK2A2, SAG, POLDIP2, LOC100129520, TNFRSF18, TOR2A

Low expression (472):
CDK20, SLC6A3, FAM76B, CATSPERG, IZUMO3, G3BP1, SLC6A4, RTEL1, DPM3, TMPRSS11D, CAV1, EPGN, ASPN, LAT, ZBTB14, GLUL, TACR3, C5, EMG1, MAGEH1, FBLN1, IGF2, RGS1, ERMAP, CPT1A,
CATSPERB, LRRC52, LRRC1, NEK2, ZNF423, TULP4, PBX1, FGF20, HCAR2, LMBR1L, NR2E3, NAGA, EML6, EPHX3, LMO2, GPC4, QKI, HAND1, NR4A2, STK32A, TMEM219, VWA1, HMGCS2, DSG3, IZUMO1,
CEP70, GJA1, OR1N2, NELL1, DNAH7, CENPQ, SEMA3B, HIGD1A, SPARC, CFAP206, BCAN, ZNF263, BTG1, UGT2B28, MALL, RSU1, KCNJ16, CCDC137, NR1H3, CYP26B1, ADCY4, DEGS2, ATP5PF, SELENOP, MKI67,
INTS9, AQP4, CLIC6, SLC6A9, CLVS2, GJC3, HOXD10, RXRB, TAS2R42, CLDN10, HOPX, KRT25, RYR3, TRPM3, A1CF, BLOC1S4, RPL12, CD81, SLC43A1, RHOG, MATN3, PTGDS, PDK4, LMO1, MACROD1,
MBD5, SERPING1, NFYC, GLTP, C1QL2, PDGFRB, NPR1, PTPN18, SOX10, RAB3IL1, FBXO5, ANKRD65, SLC2A5, MPDU1, JAM2, TAS2R46, SLC29A1, SMTN, OR4C3, GGN, REC8, DNAI7, WDR55, TNNI3, ENO4,
SLC13A3, IRAG1, MSX1, SLC18A1, MMP8, BLMH, ARL9, ZNF780A, OR6S1, RCAN3, TAS2R1, PLA2G7, MGP, VPREB3, SERINC5, MGMT, DAAM2, CYSLTR1, SLC4A4, MICU2, DENND5A, GFAP, FGD5, CLPTM1L, SLC34A3,
ASTL, MORN2, TCF7L2, ANXA2, GPHN, A2M, PRSS37, COL5A2, AK8, ESYT1, KIF5B, KCTD5, ECE2, PRRX2, APPL2, RCL1, PLCD4, DNAJC16, PELO, BTD, NDUFV3, GPR37L1, CLCA1, RWDD2B, VAV1,
PLXDC1, APP, GRAP2, IL17RB, TMEM63A, ARMH1, LDLR, ADAMTS1, TAS2R60, ATP1A2, KANK2, AMPD3, ETS1, CCNA1, ATP1A4, IL18RAP, ZNF598, DBI, SPO11, FNTA, SLC19A1, FN1, PAPOLA, KCNK13, ATP11A,
SLC6A16, KLRD1, STMN4, MFSD6L, DUSP13B, CHPT1, TMUB1, CARHSP1, PFKFB1, ZHX1, CNTFR, CENPF, PLTP, OLIG1, PIGP, TRPC4AP, GAS1, CCL19, LEFTY2, GCNT3, CDH17, SERPINH1, POFUT2, FRMD4A, CLU,
CXCL10, YTHDF2, UBN2, WSCD1, SLC17A2, PPOX, PACS2, PELI2, SHCBP1L, ZBTB20, APOE, ABHD14B, PLEKHG3, HEPACAM, NUTF2, ABAT, SERPINA5, GNB2, SLC6A12, ELL3, PHKB, IL7R, MRPS22, ORC3, CALB2,
PEG10, PHGDH, AMN, ARTN, PDE9A, CD63, CDKN2D, ZNF219, CDH5, CLDN5, LRRC69, PLP1, TSHB, FSTL1, ENKD1, APOBEC3B, CD248, MYBL1, PNCK, SDC4, DPPA4, GLO1, SPINK8, VIM, IFRD2,
HSPB8, SPAG1, TSPAN2, GEN1, MMP28, S100A16, COL6A6, ARRDC3, OLFML1, RAD9B, AXDND1, RASSF2, IRGM, OPTN, ANXA9, CHST2, COPB2, NDRG1, NIPSNAP3A, GFI1B, VTN, SLC4A2, NPM3, NR3C2, PICALM,
AAMDC, SFPQ, CBX3, KICS2, IVD, VASH2, KCNJ13, CST3, FBRS, ST8SIA4, OSBPL9, CCDC78, TYRP1, WDR64, JUN, STEAP4, NPBWR1, MED8, SHQ1, CGNL1, QDPR, CACHD1, CLCC1, DDX39A, POU2AF1,
FLNA, IRF1, CIAO1, SEMA6D, TMED4, CHRM5, POU4F2, CFAP141, ECEL1, RANBP6, CLIC4, NME8, PLEKHG2, CALML4, PADI6, FRG1, PLLP, ATP13A5, SIAH3, NEK5, PLA2G12A, DNALI1, ZNHIT6, SEMA6A, ALKBH3,
EFEMP2, GPR37, CA9, SLAMF9, GJD3, CYB561A3, TTYH2, ATF3, GATM, SLCO3A1, CEP120, IGFBPL1, PTDSS2, ANKUB1, TMEM225, TTLL6, CDS2, ABCC6, ETFA, SEMA4G, NGDN, COL9A3, CA2, RPUSD4, ANKRD29,
ACE, NRF1, SLC41A3, MTARC1, NTS, TPPP3, MBP, OS9, MTRR, RPS24, SLC2A1, SLC25A24, MTSS2, SASS6, FGFR2, CLK1, TFCP2, C2CD2, CASQ1, NFE2L2, SFT2D2, EBF3, FGFR4, CSRP1, SLC9A7,
APOOL, TBC1D4, LIMD1, APEH, AMIGO2, DCN, DDX5, VSX2, GPR108, FASN, TM2D3, PAWR, SLC17A6, GALNT1, DNER, LHX5, CD74, PPP1R13B, NID2, PRRG4, GJB6, KCTD19, MKRN1, EHD2, MOGAT1,
FEZ1, RAB30, STAT3, SNX22, AIF1L, ARHGEF10, LGALS9B, MLANA, PACSIN2, PALLD, GRB10, SCYL1, DLX3, MKRN2OS, CSTB, LY75, LRRC42, LAMB2, STX18, PRKAB1, MAP2K6, NECAB2, CDH3, TMLHE, TEK,
SDC2, SLC36A4, ATP11C, NUBPL, PTBP3, WDR86, CA14, PIPOX, INPP4B, YARS1, CDKL4, POMC, PNPLA2, CP, DLK1, PUM3, FSHB, SDR16C5, TMEM207, CFI, FRMD4B, ENDOD1

Gene list: layer 5 of FCx
